Phenotype: abnormal chromatin silencing at subtelomere
Species: Schizosaccharomyces pombe
Database: PomBase single-locus phenotype annotations
Description: A transcription regulation phenotype observed in the vegetative growth phase of the life cycle in which chromatin silencing at subtelomeric regions is abnormal. Chromatin silencing is the observed effect of processes that repress transcription in a region of the genome that is normally assembled into heterochromatin.
Identifier: FYPO:0000169
Synonyms: abnormal chromatin silencing at telomere during vegetative growth
Parent terms: is a abnormal chromatin silencing
Child terms with annotated genes: increased chromatin silencing at subtelomere (10); decreased chromatin silencing at subtelomere (70)

Genes whose perturbation gives this phenotype (4):
- rap1 (telomere-binding protein Rap1): rap1delta (deletion, cell growth assay) PMID:11676925
- rhp6 (ubiquitin-conjugating enzyme E2 2): rhp6+ (wild_type, Overexpression, reporter gene assay) PMID:12417737
- taz1 (telomere length regulator): taz1delta (deletion, cell growth assay) PMID:11676925
- ubc15 (ubiquitin-conjugating enzyme Ubc15): ubc15+ (wild_type, Overexpression, reporter gene assay) PMID:12417737

Further genes annotated to more specific terms (78):
mot2, poz1, nts1, iws1, rbm10, chp1, cka1, hrp1, atf1, sir2, mit1, png3, mas5, caf1, set3, leo1, cdt2, dri1, paf1, dpb3, ccq1, dhp1, fft3, mug165, sgf29,
cid14, rpt4, png2, pof3, spt3, raf1, dep1, rik1, ryh1, mst2, clr4, ago1, swi1, tor1, abo1, pol1, SPOM_SPBC215.06C, rif1, pob3, hsp90, tpz1, clr1, ddb1, sde2, swi6,
rrp6, set1, epe1, spt6, raf2, set2, clr3, ngg1, gad8, clr2, chp2, ada2, cul4, ste20, hat1, cti6, nur1, hos2, rad25, SPOM_SPAC4H3.06, hip3, air1, tls1, dcr1, hst4,
cwf14, gcn5, lem2
